GO term: MAP kinase kinase activity
Species: Rattus norvegicus
Database: Gene Ontology annotations
Description: Catalysis of the concomitant phosphorylation of threonine (T) and tyrosine (Y) residues in a T-X-Y motif in the activation loop of a MAP kinase (MAPK) substrate.
Identifier: GO:0004708
Synonyms: ERK activator kinase activity; MAPK activator activity; MAPKK activity
Parent terms: is a protein serine/threonine/tyrosine kinase activity
Child terms with annotated genes: JUN kinase kinase activity (2)
Aspect: molecular function
Evidence codes: IBA biological aspect of ancestor; IDA direct assay; IEA electronic annotation; IMP mutant phenotype; ISO sequence orthology; ISS sequence or structural similarity; TAS traceable author statement

Genes annotated directly (13):
- Braf (B-Raf proto-oncogene, serine/threonine kinase): enables, ISO
- Map2k1 (mitogen activated protein kinase kinase 1): enables, IDA PMID:7611406; IDA PMID:7624324; IDA PMID:7935430; IDA PMID:8393135; 4 more
- Map2k2 (mitogen activated protein kinase kinase 2): enables, IDA PMID:7611406; IDA PMID:8393135; IEA; IBA; 1 more
- Map2k3 (mitogen activated protein kinase kinase 3): enables, IEA; ISO
- Map2k4 (mitogen activated protein kinase kinase 4): enables, IDA PMID:7768885; IEA; ISO
- Map2k5 (mitogen activated protein kinase kinase 5): enables, IEA; IBA; ISO
- Map2k6 (mitogen-activated protein kinase kinase 6): enables, IDA PMID:20550965; IEA; ISO
- Map2k7 (mitogen activated protein kinase kinase 7): enables, IDA PMID:10051439; IDA PMID:20550965; IEA; ISO
- Map3k1 (mitogen-activated protein kinase kinase kinase 1): enables, ISO
- Map3k7 (mitogen activated protein kinase kinase kinase 7): enables, IEA; ISO
- Mir140 (microRNA 140): enables, IMP PMID:28922712
- Pak3 (p21 (RAC1) activated kinase 3): enables, ISS; ISO
- Sbk2 (SH3 domain binding kinase family, member 2): enables, IBA
